Organism: Homo sapiens
Source: DSigDB
Evidence: ChEMBL activity

Targets (3):
- ALOX15 (arachidonate 15-lipoxygenase): Potency 12589.3 nM
- CYP3A4 (cytochrome P450 family 3 subfamily A member 4): AC50 39810.7 nM; Potency 39810.7 nM
- KDM4E (lysine demethylase 4E): Potency 12589.3 nM

Compound: CHEMBL50378
